autosomal dominant intellectual developmental disorder 44
Danio rerio, Alliance of Genome Resources disease annotations

An autosomal dominant intellectual developmental disorder that has material basis in an autosomal dominant mutation of the TRIO gene on chromosome 5p15.2.

Identifier: DOID:0070074
Synonyms: autosomal dominant intellectual developmental disorder 44 with microcephaly; autosomal dominant mental retardation 44; autosomal dominant non-syndromic intellectual disability 44; Mercer-Ba syndrome; MICROGNATHIA-RECURRENT INFECTIONS-BEHAVIORAL ABNORMALITIES-MILD INTELLECTUAL DISABILITY SYNDROME; MRD44
Parent terms: is a autosomal dominant intellectual developmental disorder
Evidence codes: IEA electronic annotation

Associated genes (2):
- trioa (trio Rho guanine nucleotide exchange factor a): implicated via orthology, IEA based on TRIO (Hsa)
- triob (trio Rho guanine nucleotide exchange factor b): implicated via orthology, IEA based on TRIO (Hsa)
